Transcription factor: TFAP2C (transcription factor AP-2 gamma)
Species: Homo sapiens
Database: ChEA3 tissue library, colon
Content: genes co-expressed with the factor in samples of this tissue

Co-expressed genes (300):
GCM1, EMX2, CADM1, DAW1, GMFB, CPEB1, KCNJ3, MARCHF6, MLLT3, AXL, DPPA4, KCNJ2, BTN3A2, ZNF302, KLLN, SRGAP2B, GSG1L, FGF23, RPL21P75, ABC7-42418200C9.1, KBTBD6, AC068657.2, EIF4HP1, RP4-559A3.7, OR1C1,
USP17L5, AC016739.2, RP1-4G17.5, NPM1P27, USP17L27, USP17L28, USP17L29, USP17L30, PLEKHA3, AC127070.1, CT55, SLITRK2, RP11-1275J23.3, EEF1A1P5, HNRNPH1P3, EBF1, DNAJB5P1, BAG4, RP11-64B16.2, NUDT4B, NUDT4P2, PRR13P5, KRT8P3, RNF152P1, AC005943.2,
RP11-546B8.3, CTD-2008P7.7, YWHAQP9, CTD-2335O3.2, KRT18P13, MRGPRG, RPL7AP8, RP11-616M17.1, IRF2BPL, RPL23AP33, OR2T4, NCALD, UPF3AP2, OR13C6P, KCNG2, RPL13AP20, CTAGE3P, HMGB3P9, AF238378.7, RP11-731D1.1, MPTX1, JADE1, RP11-261C10.8, RP11-84C10.1, NDUFA5P11,
RP3-431P23.2, HAUS1P3, RP11-81M19.1, AC097721.1, CELF4, HMGB1P13, RP11-1J11.1, RP11-684B20.1, CKS1BP6, AC073610.5, RP11-111A24.2, AIMP1P1, RP11-293F5.8, ZIC5, OR4K11P, OR52W1, HMGN2P13, SKA2P1, PKNOX2, MC3R, H4C13, H4C4, CDYL, RP11-583F24.4, SAMD3,
APOOL, OR4K8P, AC026271.5, CCDC89, EIF4A1P11, RP13-39P12.2, GJD3, KB-288A10.17, PAPPA2, MAPK9, AC084219.2, TTC1, RP11-382B18.3, OR2S2, LCE2C, RP11-475C16.1, CST13P, H3C3, KISS1, LYPD1, HSPA2, H2AC8, RP11-100G15.7, F3, VASN,
WNT5B, ADAMTS19, LCE2B, CHCHD4P3, LCE2A, OR4A4P, SAMM50P1, RP11-419C19.3, MYO3A, ZSCAN23, CRK, AP000275.65, RP1-179P9.3, RPS3AP5, CTD-2528L19.4, FEM1AP3, OR4C4P, GAS2L1P2, RAB12, AC003045.1, PLAU, RP11-603B24.1, AC026348.1, RPL35P2, OR52U1P,
ZFP91-CNTF, GBX2, RP11-191A15.1, CTA-246H3.11, OR5AK1P, PCNT, PRSS48, PLAT, RND1, KRTAP17-1, PCSK6, RP11-578F21.4, UCN2, COL4A6, FKBP9P1, SLC14A1, OR52T1P, CWC27, PAMR1, IPO7P1, MTRNR2L4, TRAPPC2P3, LCE3C, TCEA1P2, RP11-163O19.3,
ELOA3BP, HNRNPA3P6, HMGB1P41, ITGA8, PLPP4, IGBP1P5, CHAC1, RPL14P1, TMEM158, KMT5AP1, WFDC1, LYPD6, PPIL4, KRT34, STMN1P2, RP1-232L22__B.1, RHEBP2, OR13J1, BROX, OR13C7, AHRR, TFAP2A, NSG1, DDX27, OR2T35,
HBBP1, FOXL1, MTCO3P28, PCDH18, RAF1P1, PCMTD1P2, SNX18P13, SYPL2, RP11-71B7.1, RP11-667K14.8, RTL3, CTB-179I1.2, PDCL2P2, RPL5P3, TBX2, LCE4A, LGALS1, CTD-2262B20.1, CTD-2336O2.2, AC004129.7, RPSAP36, OR2A3P, RP11-483E23.2, PTCD2P1, COL1A1,
ADRA1D, AL358113.1, COLEC10, RP11-574F21.3, RP11-108A14.2, CHCHD3P1, TRIM42, DUSP14, AJUBA, BRD9P2, RP11-298A10.2, RP4-734P14.4, RPL30P2, KLHL29, GPM6A, TPM3P6, BDKRB1, PSG5, DDX10P2, UNC93B8, CTB-158E9.2, KIF15, PPME1, HS3ST3B1, PRRX2,
CD248, SH2D4A, AC009491.1, NANS, LRRC15, CTC-451P13.1, RP11-438O11.1, FZD2, RP11-665C14.1, CELF5, KRT19P1, HIGD1AP11, RP1-28C20.1, FBXO4, DNAJC21, FAM133DP, KRT8P41, L34079.2, OR8U1, KCNH1, ZNF80, KRT8P48, NTF3, CTD-2007F2.1, GPC1,
MFAP1, ZNF414, RPL17P50, LOC102723475, EEF1A1P12, CALR, TCHHL1, HNRNPCP1, AC002486.2, P3H2, RPL36P2, EIF2B3, LPAR3, MZT1P1, RP11-195E2.1, ZCCHC17, KRTAP4-12, RP11-379P1.4, OR13C1P, RP11-432M8.1, YBX1P2, NUTM2HP, FAM20C, KHDRBS3, CHMP4BP1
